Organism: Homo sapiens
Source: Enrichr library Rare Diseases AutoRIF Gene Lists
Set type: genes associated with a disease
Resource: https://amp.pharm.mssm.edu/geneshot/

Genes (156):
TNFRSF11A, SMAD7, APC, BMP4, DMP1, ATF4, SRM, SUPT3H, RHO, TRPS1, SLIT2, CREBBP, GCG, AXIN2, MCC, HDAC3, OSTF1, MSC, BAD, IHH, MSX1, CDH1, MMP2, ARC, ALPL,
FLNA, NELL1, COL10A1, MAG, MTOR, DSPP, RNF146, CKAP4, KY, STS, SOX9, SOX2, ADM, SMAD4, FGFR3, PIN1, TFAP2C, SP7, SMAD9, VEGFB, SMAD3, ACAN, RELA, GATA1, PRRX1,
SOX10, TFAP2A, FGF10, KIT, HPD, FGF18, SCD, DLX2, MAL, SMURF2, RPS6KA1, CTSK, RUNX3, BMP6, EGFR, VEGFA, NFKBIE, AARS1, CCS, ATRX, IBSP, SATB2, MMP20, LOX, GCA,
MMP9, MYC, SHOX, AXIN1, SMAD6, PTMS, ANKH, TBX1, SRI, CLIC5, TAT, TAFAZZIN, CHAT, IGFBP2, SKI, INS, GSK3B, GLI1, MSX2, DLX5, CD4, ACVR1, HOXD13, CUL7, TNFRSF11B,
SMAD1, SHH, TNFSF11, COIL, TP63, DRC5, TYR, RUNX2, SKP2, CEBPB, SMAD5, FIG4, AMELX, CAD, CASP3, BMPR2, BMP2, DKK1, BMP7, LIF, PIKFYVE, WNT3A, PITX2, ALX4, CD28,
CBFB, ATXN1, PAX9, IRF7, FGFR2, MAP3K7, FGF4, KLK4, SMOC2, TWIST1, ATR, RUNX1, MAPK14, LRP5, MMP13, PRSS22, SPP1, CD27, DCLK1, SMAD2, VAC14, TCF7, KLF4, PDC, REL,
MAP3K8, EBP, FGFR1, CXCR4, EDA, ENAM

Gene set: Cleidocranial dysplasia
